# DMTF1 (cyclin D binding myb like transcription factor 1)

Organism: Homo sapiens
Source: ChEA3 tissue library, adipose
Content: genes co-expressed with the factor in samples of this tissue

Co-expressed genes (300):
PNISR, DDX17, ZMAT1, RNPC3, FNBP4, NKTR, ZNF33A, RBM26, ZNF224, CEP95, OGT, OGA, LUC7L3, POGZ, SRSF11, KLF8, WSB1, MYSM1, ALG13, SENP7, RBM5, CCNT2, PRPF3, KLHL3, ZNF662,
ARGLU1, RBM25, LUC7L2, SLC25A27, DGKE, SF3B1, YTHDC1, GOLGA8N, ZNF326, EPB41L2, GATAD1, UACA, THOC1, TIA1, CCDC14, ZMYM6, ZNF83, ATG14, TARBP1, HNRNPH1, PLEKHH2, ABCA5, U2SURP, POLI, PRPF38B,
NEK3, ZNF84, FYRD1, ZNF700, EZH1, KDM3A, CCDC191, ZDHHC17, ZC3H11A, AGO4, PNN, RCOR3, NR2C2, N4BP2L2, ANKRD10, RBBP6, KRIT1, RSRC2, DPY19L2P1, ANKRD29, TENM1, TTC14, CFAP44, PRP4K, PPP4R1L,
ANAPC4, RRN3P1, SRSF5, NR2C1, DENND11, RBM39, FOXJ3, ZNF514, GOLGA8A, USPL1, DPY19L2, PPWD1, ARID4A, ITSN2, REV1, RIMKLB, ZDHHC21, SPARCL1, AFDN, GPRASP1, N4BP2L1, MSS51, RGPD6, GOLGA6L5P, PCMTD2,
TRIM52, CREBZF, RNF146, AMY2B, ABLIM1, ZRANB2, KHDC4, CLK1, CNTNAP3B, CD46, SENP6, ZNF182, ZNF655, PER3, RBM6, COL25A1, SFPQ, MSANTD2, CCDC39, RP11-488L18.4, PECAM1, STX16, NPHP3, RNF38, ADAT2,
LRCH1, KDM7A, CARD8, YTHDC2, EFCAB14, MTUS1, MASP2, MBTD1, MYO5C, FBXO3, GOLGA8J, USP4, CEP57, CPSF6, FIGN, PCMTD1, CEP126, SUN1, FRA10AC1, AHSA2P, TRMT10B, TENT2, DDX42, ANGEL2, OFD1,
CCDC66, TACC1, ADGRF5, HP1BP3, PCF11, TNRC6A, WAC, RSRP1, ZKSCAN8, KLHDC1, RP11-693N9.2, CRYZL1, CARF, TCERG1, TRMT13, PAXBP1, LIMA1, ERCC5, ZNF160, CENATAC, ZNF266, KMT5B, PTGR3, GABRE, THUMPD1,
ATP8A1, CASP10, PHF10, ENOSF1, GOLGA8B, ARHGAP21, SH3BGRL2, TMEM168, NHLRC3, LVRN, CRBN, PTBP2, ZNF736, ZNF789, ZNF441, NCBP3, LRRC8C, CEP120, MARF1, LAMA3, CSDE1, KLF3, ZMYND11, DSC2, CCDC82,
ZNF767P, MFSD8, CD2AP, DOCK9, SP1, RNF19A, ITGA1, PREX2, GPBP1L1, WWP1, GSAP, PHC1, NSD3, CRYGS, PDE6C, NOVA1, TUBE1, ZNF204P, NR1D2, TCF4, LDB2, CEP162, STX7, NASP, KAT2B,
ATOSA, HPS4, ZNF10, ECM2, IKBKB, CEP68, DYNC1LI2, SELENOP, MRTFB, OSBPL9, RNF180, ERG, ZNF25, SYNJ1, FAM13A, CCDC186, GHR, NTRK2, SEC31B, PTPRB, CWC25, RHOJ, CALCOCO2, IL16, FGL2,
MYCT1, RELCH, HERC2P9, SH3D19, UPF3A, SESTD1, ARHGEF6, PRKCH, ZNF704, PELI2, MTF2, GPBP1, TRIM33, ABCA10, PEX1, ZBTB14, DNM3, STARD9, MOB3B, TXNIP, ADGRL4, BICRAL, ZNF449, SNX1, GGNBP2,
HNRNPDL, IMPG1, KANSL3, FLI1, SREK1, SCN11A, MGAT4A, NLRP1, PPP1R3E, TAL1, BTAF1, FCHO2, IKZF5, SHE, EIF4E3, SECISBP2, RBL2, ECHDC2, RBM17, C6orf141, PPM1A, TBC1D15, ENPP4, KANSL1L, AQP7
